# maintenance of gastrointestinal epithelium (GO:0030277)

Organism: Mus musculus
Source: miEAA, GO Annotations indirect mature

microRNAs (16):
- mmu-miR-674-5p
- mmu-miR-453
- mmu-miR-3473d
- mmu-miR-1896
- mmu-miR-466k
- mmu-miR-434-3p
- mmu-miR-329-3p
- mmu-miR-466d-5p
- mmu-miR-384-3p
- mmu-miR-362-3p
- mmu-miR-3066-5p
- mmu-miR-466l-5p
- mmu-miR-466i-5p
- mmu-miR-3072-3p
- mmu-miR-466g
- mmu-miR-466i-3p
